# Familial dilated cardiomyopathy

Organism: Homo sapiens
Source: DisGeNET, curated associations
Class: Disease or Syndrome

Associated genes (44):
- TTN (titin): score 0.64; CTD, ORPHANET; 1 papers
- RBM20 (RNA binding motif protein 20): score 0.45; ORPHANET; 1 papers
- SCN5A (sodium voltage-gated channel alpha subunit 5): score 0.43; ORPHANET; 2 papers
- TNNT2 (troponin T2, cardiac type): score 0.43; ORPHANET; 2 papers
- BAG3 (BAG cochaperone 3): score 0.43; ORPHANET; 1 papers
- MYH7 (myosin heavy chain 7): score 0.41; ORPHANET; 1 papers
- MYBPC3 (myosin binding protein C3): score 0.40; ORPHANET; 1 papers
- MYH6 (myosin heavy chain 6): score 0.40; ORPHANET; 2 papers
- DMD (dystrophin): score 0.34; ORPHANET; 1 papers
- DES (desmin): score 0.33; ORPHANET; 1 papers
- PLN (phospholamban): score 0.33; ORPHANET; 1 papers
- SGCD (sarcoglycan delta): score 0.32; ORPHANET; 1 papers
- TPM1 (tropomyosin 1): score 0.32; ORPHANET; 1 papers
- ACTC1 (actin alpha cardiac muscle 1): score 0.31; ORPHANET; 1 papers
- TMPO (thymopoietin): score 0.31; ORPHANET; 1 papers
- ACTN2 (actinin alpha 2): score 0.30; ORPHANET; 2 papers
- CRYAB (crystallin alpha B): score 0.30; ORPHANET; 2 papers
- DSG2 (desmoglein 2): score 0.30; ORPHANET; 1 papers
- FKTN (fukutin): score 0.30; ORPHANET; 1 papers
- FHL2 (four and a half LIM domains 2): score 0.30; ORPHANET; 1 papers
- LAMA4 (laminin subunit alpha 4): score 0.30; ORPHANET; 1 papers
- PSEN1 (presenilin 1): score 0.30; ORPHANET; 1 papers
- PSEN2 (presenilin 2): score 0.30; ORPHANET; 1 papers
- RAF1 (Raf-1 proto-oncogene, serine/threonine kinase): score 0.30; ORPHANET; 1 papers
- SDHA (succinate dehydrogenase complex flavoprotein subunit A): score 0.30; ORPHANET; 1 papers
- TAFAZZIN (tafazzin, phospholipid-lysophospholipid transacylase): score 0.30; ORPHANET; 2 papers
- TNNC1 (troponin C1, slow skeletal and cardiac type): score 0.30; ORPHANET; 1 papers
- TNNI3 (troponin I3, cardiac type): score 0.30; ORPHANET; 2 papers
- VCL (vinculin): score 0.30; ORPHANET; 1 papers
- CSRP3 (cysteine and glycine rich protein 3): score 0.30; ORPHANET; 1 papers
- TCAP (titin-cap): score 0.30; ORPHANET; 2 papers
- TAF1A (TATA-box binding protein associated factor, RNA polymerase I subunit A): score 0.30; ORPHANET; 1 papers
- ABCC9 (ATP binding cassette subfamily C member 9): score 0.30; ORPHANET; 1 papers
- CAP2 (cyclase associated actin cytoskeleton regulatory protein 2): score 0.30; ORPHANET; 1 papers
- NEBL (nebulette): score 0.30; ORPHANET; 1 papers
- TXNRD2 (thioredoxin reductase 2): score 0.30; ORPHANET; 1 papers
- LDB3 (LIM domain binding 3): score 0.30; ORPHANET; 2 papers
- DOLK (dolichol kinase): score 0.30; ORPHANET; 1 papers
- ANKRD1 (ankyrin repeat domain 1): score 0.30; ORPHANET; 1 papers
- GATAD1 (GATA zinc finger domain containing 1): score 0.30; ORPHANET; 1 papers
- PRDM16 (PR/SET domain 16): score 0.30; ORPHANET; 1 papers
- PPCS (phosphopantothenoylcysteine synthetase): score 0.30; ORPHANET; 1 papers
- MYPN (myopalladin): score 0.30; ORPHANET; 2 papers
- NEXN (nexilin F-actin binding protein): score 0.30; ORPHANET; 1 papers

UMLS: C0340427
